# mir-129

Organism: Sus scrofa
Source: miEAA, miRBase Family precursor

microRNAs (2):
ssc-mir-129a, ssc-mir-129b
